# methionine adenosyltransferase activity

Organism: Arabidopsis thaliana
Source: Gene Ontology annotations
Aspect: molecular function
Evidence codes: EXP inferred from experiment; IBA biological aspect of ancestor; IDA direct assay; IEA electronic annotation; IMP mutant phenotype; ISS sequence or structural similarity

Catalysis of the reaction: ATP + L-methionine + H2O = phosphate + diphosphate + S-adenosyl-L-methionine.

Genes annotated directly (4):
- MAT3 (methionine adenosyltransferase 3): enables, EXP PMID:16365035; IMP PMID:27482079; IEA; IBA
- MTO3 (S-adenosylmethionine synthetase family protein): enables, IEA; ISS; IBA; ISS PMID:11844113
- SAM-2 (S-adenosylmethionine synthetase 2): enables, EXP PMID:16365035; IEA; IBA
- SAM1 (S-adenosylmethionine synthetase 1): enables, IDA PMID:16365035; IDA PMID:2535470; IEA; IBA

Identifier: GO:0004478
Parent terms: is a transferase activity, transferring alkyl or aryl (other than methyl) groups
